Organism: Homo sapiens
Source: Harmonizome dataset GeneSigDB Published Gene Signatures
Set type: PubMedID
Association: gene-PubMedID associations by PubMedID of publication reporting gene signature
Measurement: association by data aggregation

Genes (38):
- HLA-C (major histocompatibility complex, class I, C)
- LAT2 (linker for activation of T cells family member 2)
- PIK3R1 (phosphoinositide-3-kinase regulatory subunit 1)
- MLF1 (myeloid leukemia factor 1)
- HINT1 (histidine triad nucleotide binding protein 1)
- RESF1 (retroelement silencing factor 1)
- PRKCD (protein kinase C delta)
- PECAM1 (platelet and endothelial cell adhesion molecule 1)
- UQCRC2 (ubiquinol-cytochrome c reductase core protein 2)
- XRCC5 (X-ray repair cross complementing 5)
- PTK7 (protein tyrosine kinase 7 (inactive))
- CLPTM1L (CLPTM1 like)
- NTAN1 (N-terminal asparagine amidase)
- KCTD5 (potassium channel tetramerization domain containing 5)
- SERPINB1 (serpin family B member 1)
- CAPG (capping actin protein, gelsolin like)
- PSMB9 (proteasome 20S subunit beta 9)
- YWHAZ (tyrosine 3-monooxygenase/tryptophan 5-monooxygenase activation protein zeta)
- AP1S2 (adaptor related protein complex 1 subunit sigma 2)
- B3GNT9 (UDP-GlcNAc:betaGal beta-1,3-N-acetylglucosaminyltransferase 9)
- RBBP6 (RB binding protein 6, ubiquitin ligase)
- RUNX1T1 (RUNX1 partner transcriptional co-repressor 1)
- DANCR (differentiation antagonizing non-protein coding RNA)
- LRRFIP1 (LRR binding FLII interacting protein 1)
- TMEM94 (transmembrane protein 94)
- DIPK1B (divergent protein kinase domain 1B)
- ZNF544 (zinc finger protein 544)
- PARD6G (par-6 family cell polarity regulator gamma)
- MMUT (methylmalonyl-CoA mutase)
- NUCKS1 (nuclear casein kinase and cyclin dependent kinase substrate 1)
- PAIP1 (poly(A) binding protein interacting protein 1)
- PLEC (plectin)
- DDAH1 (dimethylarginine dimethylaminohydrolase 1)
- CTNND1 (catenin delta 1)
- PSMB5 (proteasome 20S subunit beta 5)
- TRIM44 (TRIM family member 44)
- SEPTIN2 (septin 2)
- ASIC1 (acid sensing ion channel subunit 1)

Gene list: 15843827-TableS8
Study: PMID:15843827
Link: http://genesigdb.org/genesigdb/signaturedetail.jsp?signatureId=15843827-TableS8
